GO term: TRAPP complex
Species: Canis lupus familiaris
Database: Gene Ontology annotations
Description: A large complex that acts as a tethering factor involved in transporting vesicles from the ER through the Golgi to the plasma membrane. A TRAPP (transport protein particle) complex has a core set of proteins which are joined by specific subunits depending on the cellular component where a given TRAPP complex is active.
Identifier: GO:0030008
Synonyms: transport protein particle; transport protein particle complex
Parent terms: is a vesicle tethering complex; is a intracellular protein-containing complex
Child terms with annotated genes: TRAPPI protein complex (1); TRAPPII protein complex (6); TRAPPIII protein complex (4)
Aspect: cellular component
Evidence codes: IBA biological aspect of ancestor; IEA electronic annotation

Genes annotated directly (4):
- TRAPPC3L (trafficking protein particle complex subunit 3L): part of, IEA; IBA
- TRAPPC3 (trafficking protein particle complex subunit 3): part of, IEA; IBA
- TRAPPC6A (trafficking protein particle complex subunit 6A): part of, IBA; IEA
- TRAPPC12 (trafficking protein particle complex subunit 12): part of, IBA; IEA

Genes annotated directly: part of, IEA (10):
A0A8I3NN07 TRAPPC1 TRAPPC10 TRAPPC11 TRAPPC2L TRAPPC4 TRAPPC5 TRAPPC6B TRAPPC8 TRAPPC9

Further genes annotated to more specific terms (2):
- TRAPPC13 (trafficking protein particle complex subunit 13)
- TRAPPC14 (trafficking protein particle complex subunit 14)
